Organism: Rattus norvegicus
Source: miEAA, GO Annotations indirect mature

microRNAs (2):
rno-let-7d-3p, rno-miR-378a-3p

microRNA set: fat pad development (GO:0060613)
